Transcription factor: PAX6 (paired box 6)
Species: Homo sapiens
Database: ChEA3 tissue library, liver
Content: genes co-expressed with the factor in samples of this tissue

Co-expressed genes (300):
WFDC12, SFTPB, MYH8, FAM216B, MYL1, KCNB2, NECAP1P1, NMU, PCDH9, HAUS1P3, VSX2, AQP4, GRIA4, AP000641.1, DRP2, OR5P3, KLRF2, MS4A15, QRFPR, CDH7, KRT13, SPAG6, OR5P1P, RORB, CERS3,
NKX2-1, CHML, SOX3, MAB21L1, MTRNR2L4, PCDHGB6, S100G, CLIC5, AC098592.7, AMY1C, C6orf118, CLEC2A, SIX6, TUBB2B, RPL17P19, FAT2, NXPE1, TIPARP, IRX4, CSF2RA, GPATCH2, LMO3, ZNF66, OR13K1P, RNASEH2B,
ADRB1, ZNF268, KLHL30, SYT14, TNPO1P3, IFT57, FAM110D, RPGRIP1, TLL1, SERAC1, RP11-93O17.2, PPIL6, PCNX2, MTHFD2P1, GPR85, HHLA2, MSX1, CDKL1, CACNA1A, DCUN1D3, TRPM3, GCM1, EYA1, HMGN1P14, EFR3B,
CPAMD8, CTD-2062F14.2, ZNF284, DCLRE1C, RSRC1, RP11-43P5.1, PPM1N, CELF5, PCDHB1, DNAJB5P1, CD3G, BCDIN3D, C1QTNF8, TRIM72, TP63, RP5-994D16.11, FERRY3, LNP1, CDC42SE1, CRABP1, TOX4, MYOG, RP11-420K10.1, SCRG1, RP11-358L22.2,
WNT3, PXYLP1, LLNLF-187D8.1, RP11-112L18.1, GJA6P, FAM76A, UBTFL9, ZNF280B, ALG14, RPL7AP64, RIMBP3C, OR7E55P, PAFAH1B2, CFAP157, GDAP2, SPATA17, AC003002.6, RPS3AP46, CPEB1, RPS2P45, FOCAD, RP5-928E24.4, RAD52, RP11-820K3.2, PARD6B,
EMX2, KIAA1210, MYO3B, ZNF70, ISL2, RP11-424C20.2, RP11-350G24.2, ZNF536, KIF3B, SENP2, GBP1P1, GDPGP1, SLC30A7, LRRC37A, FABP2, CNR2, SLU7, DR1, ADNP, SBF2, COX11P1, RNASEH1, STAG2, NMD3, CBLIF,
ATP13A4, OR7E148P, PCARE, ELAVL3, FBXL17, ZC3H12C, RPL3, RP11-113I24.1, DPP6, ZSCAN23, ZNF100, RP11-552E4.3, RIPPLY3, OPRK1, RP11-503N18.5, DNAH17, PIGX, HMX2, ZSWIM1, USF1, RBM14-RBM4, GABBR2, DNM1P47, RP11-315O8.1, GRAMD2A,
NRCAM, TIAL1, ARHGAP44, RAB11FIP1, SRMP2, AC091493.1, ZNF688, BLTP3A, ASZ1, EPGN, TRIML2, PGBD4, NPNT, FGF8, BMPR1A, NEK8, AC018463.4, IQGAP1, BCL10, CYP2W1, SFI1, ZDHHC15, ZNF426, IKZF2, C10orf67,
TIMM50, WFDC5, ANKRD13C, RP11-540D14.8, MYL11, RP1-172H20.4, RPL23A, NCR3LG1, RP11-435I10.5, KB-1592A4.16, PLA2G2E, SUZ12P1, ICA1L, CHST5, NOP58, BROX, FAM110B, FOXE1, SCUBE1, SLC26A4, PHB2, SERBP1P5, ZNF890P, CRB1, CYCSP35,
RALGAPA1P1, PLLP, ADGRL3, TRO, ZNF772, TPTE2P2, HMX3, RP11-451G4.2, KATNBL1, METTL16, PLAG1, ZNF652, PPP1R9A, RPS8, STXBP4, ZNF333, PREPL, RP11-154D6.2, KHDC1, SRGAP2B, RBM20, CYP2T3P, SLC25A48, MRPS23, EIF4A1,
WDR36, KCNA4, MIR9-1HG, CNKSR2, SENP5, MIMS1, RP11-537I16.2, WDR35, SKIC3, RP11-87O11.1, HTATSF1P1, KLLN, IL5RA, CEP152, STK31, RPL6P21, RP11-701H24.9, LMNB2, DIS3, SNHG33, MGA, ROR1, OTUD3, MTRNR2L6, ZNF527,
OR5P2, PTPN14, NOP56, AC007325.3, AC023491.1, ZNF285, G2E3, CD47, TBR1, RPS2, RLIMP2, GPALPP1, RP11-262H14.5, TNNT3, RP1-154J13.3, RP11-708H21.1, SYDE2, ELOA3BP, SPTBN1, RP13-34L8.7, LMO7, RP11-313C15.2, KCNJ13, TASOR, RPL7A
